Gene list: Human pegivirus 2 putative NS5A peptide
Species: Homo sapiens
Database: Enrichr library Virus-Host PPI P-HIPSTer 2020
Set type: human proteins that interact, or are predicted to interact, with a virus or viral protein
Resource: http://phipster.org/

Genes (18):
YWHAQ, YWHAG, VCAM1, YWHAE, ATM, B2M, PHKG2, BRCA1, SFN, YWHAZ, STAT1, STAT3, ITGA4, BAG3, YWHAB, SRC, GRB2, YWHAH
